translation activator activity
Bos taurus, Gene Ontology annotations

Any of a group of soluble proteins functioning in the activation of ribosome-mediated translation of mRNA into a polypeptide.

Identifier: GO:0008494
Parent terms: is a translation regulator activity
Aspect: molecular function
Evidence codes: IBA biological aspect of ancestor; IEA electronic annotation

Genes annotated directly (6):
- DHX29 (DExH-box helicase 29): enables, IEA
- G3MZ83: enables, IBA
- CTIF (cap binding complex dependent translation initiation factor): enables, IBA
- MIF4GD (MIF4G domain containing): enables, IBA
- BOLL (boule homolog, RNA binding protein): enables, IEA
- LARP1 (La ribonucleoprotein 1, translational regulator): enables, IEA
